Compound: IVERMECTIN
Species: Homo sapiens
Database: DSigDB
Evidence: PubChem bioassay activity

Targets (3):
- ABCB1 (ATP binding cassette subfamily B member 1)
- ESR1 (estrogen receptor 1): Ratio Potency (uM) 4.77156 uM; Potency 7.5624 uM
- TDP1 (tyrosyl-DNA phosphodiesterase 1): Potency 10.5931 uM
